Pimpla hypochondriaca: curated Gene Ontology annotations
Source: UniProt-GOA
Evidence codes: EXP inferred from experiment; ISS sequence or structural similarity

extracellular region (cellular component, GO:0005576)
- vpr2 (Damage-control phosphatase 1): located in, EXP PMID:12727301
- Q8T0W0 (Cysteine-rich venom protein 6): located in, EXP PMID:15147757

S-adenosylmethionine-dependent methyltransferase activity (molecular function, GO:0008757)
- vpr2: NOT enables, ISS

fructose 6-phosphate aldolase activity (molecular function, GO:0097023)
- vpr2: enables, ISS

fructose-1-phosphatase activity (molecular function, GO:0103026)
- vpr2: enables, ISS

protein-glutamate O-methyltransferase activity (molecular function, GO:0008983)
- vpr2: enables, ISS
